Organism: Homo sapiens
Source: ChEA3 tissue library, colon
Content: genes co-expressed with the factor in samples of this tissue

Co-expressed genes (300):
FAM171A2, PTK7, TBC1D16, VWA5B2, ARVCF, TMEM132A, DMKN, IGF2BP3, ISYNA1, CDH3, MSI2, DISP3, C2CD4C, FOXC1, NKD2, LMTK3, RHPN1, HES6, ARHGEF19, PHLDA1, FGFRL1, TGIF1, CBX2, DBNDD1, ZDHHC11,
GOLGA2P7, TP53BP1, DNMT3B, CLDND1, ERCC2, SLC4A11, BRSK1, ADGRB2, ANKRD13B, C1QL4, CSNK1E, TUBB4A, STX1A, CBARP, USP22, LARGE2, CADM4, GDPD5, TUBB3, PAX2, KCNMB4, CGB7, SRRM3, KDM1A, SLC4A3,
ENC1, LLGL1, PRR36, CELSR3, MEX3D, TMEM59L, LHB, SYT1, PPL, SLC12A2, FOXK2, DVL2, MEX3A, FAM222A, NONO, GTF3C1, ZNF48, RCC2, SOCS7, BAIAP2, CYB5B, ACVR2B, STMN1, ANKRD19P, MYT1,
CAMSAP1, KCNH3, HES4, NYAP1, APLP1, CD164L2, FSCN1, PLEKHG5, CHD4, TNFRSF10B, DRC4, ECEL1P1, ZBTB5, MAPK8IP1, PTH2, TCF3, GTF2IRD1, FDXR, ZNF503, SLC22A31, ASIC3, CBX1, MGAT5, RPL15, ZNF697,
DUSP4, EXTL3, CUL7, CDH24, ALS2, SBK1, GRIN2D, CPNE7, NAT14, ZNF286A, MAP3K9, TNNI3, MAPK12, MAFF, CASKIN1, KRT15, HABP4, AEN, TRIM37, CACHD1, OTX1, ATP1A3, CCNB1IP1, EHMT2, SMYD3,
SND1, GDAP1, NPHP4, GTF2H4, RPS19, BAIAP3, NAB2, CBX8, PAQR6, TOP1MT, HAGHL, KCNH8, TRIM74, MAD2L2, AGBL5, PLEKHG4, SREBF1, SOX2, DBN1, SPTBN2, NGRN, RPL37A, KIAA1549, ARID3C, QRICH2,
RHBDL1, HIGD1AP4, KREMEN2, VWA2, MATCAP2, HAS3, ICAM5, ZBED4, HACD3, GGN, ADGRL1, MAST1, HOXC9, WDR54, TBCD, STAG2, CTB-50L17.10, SRSF9, TSPAN5, PLEKHA8, KCNQ2, CSPG5, RPS2, CIT, CELSR2,
FTH1P19, LSM14B, RNF43, ACP4, PFKM, DHX30, PGAP1, EPHB4, PRMT1, PLXNA1, PATZ1, MALSU1, USP11, FZD10, MAPT, GPX4, EPOR, DNAAF3, RPS3, YEATS2, MEIS3, ATP2A1, KLC3, SLC16A8, FAM241B,
KIF3C, KLK8, VPS72, WDR6, PLEKHH3, UNC45A, RPL7A, ZBTB12, RAB6B, CASTOR3P, FXR1, SPINDOC, B4GALNT4, AQP5, WNT8B, BSN, RTN4RL2, RPS20, ELOVL3, USP9YP35, NMU, NPM2, NOMO1, WRAP73, TUBG1,
ZNF3, MDFI, TMEFF1, CKAP5, IPO9, FBXL16, FRMD5, ZIC2, CILP2, KIFC1, PPM1J, FBXO2, GPR161, CTB-60B18.10, CBX6, IRX3, MSI1, LINGO1, ILF2, CELSR1, UBE2S, OR13J1, SLC39A10, MSTN, SOX12,
HMGXB3, LMX1B, IRX4, NEDD9, EEF2, NIPSNAP1, ACTR5, FGF17, PALM3, ATP4A, CD46, SMARCA4, KRR1, SPDYC, HMGB3, ASIC1, NXN, CSAG3, CPSF6, NLGN2, ASCL2, SNTB1, NXPH4, MAPK15, EIF3E,
SLC25A29, SMARCC1, HNRNPA0, SEMA3A, AMH, IQGAP3, MGAT5B, GIT1, BOP1, PPP1R26, MEGF6, MIB1, TMEM9, PPP1R1C, SET, SMOC2, BUB3, CHD8, TNNT1, FMNL2, SLC2A12, GSTT2, VTCN1, CATSPERQ, MAFA

Transcription factor: SOX4 (SRY-box transcription factor 4)
